Organism: Macaca mulatta
Source: Gene Ontology annotations
Aspect: biological process
Evidence codes: IEA electronic annotation

Genes annotated directly (2):
- LARS1: involved in, IEA
- LARS2: involved in, IEA

GO term: leucyl-tRNA aminoacylation
The process of coupling leucine to leucyl-tRNA, catalyzed by leucyl-tRNA synthetase. The leucyl-tRNA synthetase is a class-I synthetase. The activated amino acid is transferred to the 2'-OH group of a leucine-accetping tRNA. The 2'-O-aminoacyl-tRNA will ultimately migrate to the 3' position via transesterification.
Identifier: GO:0006429
Parent terms: is a tRNA aminoacylation for protein translation
